GO term: galactose transmembrane transport
Species: Sus scrofa
Database: Gene Ontology annotations
Description: The process in which galactose is transported across a lipid bilayer, from one side of a membrane to the other. D-galactose is widely distributed in combined form in plants, animals and microorganisms as a constituent of oligo- and polysaccharides; it also occurs in galactolipids and as its glucoside in lactose and melibiose.
Identifier: GO:0015757
Parent terms: is a hexose transmembrane transport
Aspect: biological process
Evidence codes: IEA electronic annotation; ISS sequence or structural similarity

Genes annotated directly (3):
- SLC2A2 (solute carrier family 2 member 2): involved in, IEA; ISS
- SLC2A3 (solute carrier family 2 member 3): involved in, ISS
- SLC5A1 (solute carrier family 5 member 1): involved in, IEA
